double-strand break repair via nonhomologous end joining (GO:0006303)
Caenorhabditis elegans, WormEnrichr library GO Biological Process AutoRIF Predicted zscore

Set type: genes predicted for the term from their co-expression with genes already linked to it

Genes (200):
T12C9.7, mip-2, B0001.2, C50F2.2, cas-2, Y43E12A.3, F26G1.1, T13F2.6, F07H5.10, nmy-2, daf-18, C27D9.1, ima-1, rev-3, gla-3, nop-1, wago-1, ZK973.1, cpb-3, K11H3.4, dsb-2, glh-2, pid-5, him-17, spn-4,
eri-1, heri-1, memi-2, nemp-1, tcab-1, zwl-1, orc-1, ztf-1, K09E3.7, gld-3, hpr-17, rad-54.L, xnd-1, hop-1, W06B4.1, hsr-9, spd-5, npp-10, pole-1, nasp-2, dscc-1, dna-2, har-2, pgap-1, B0261.7,
ints-2, sin-3, mes-4, atx-3, ufd-3, T22D1.5, asps-1, klp-19, T26A5.2, rga-3, cec-10, npp-14, F46B6.5, H04D03.2, D1044.6, exo-1, hrpk-2, gon-4, cpg-4, egg-3, fem-3, C49F5.6, inx-14, T05F1.2, orc-4,
zif-1, smc-6, nefr-1, plk-1, gei-14, Y50D4A.1, hcp-2, zyg-9, polq-1, sumv-1, F55A11.4, C30G12.6, C13G5.2, drsh-1, snpc-1.2, puf-8, usp-48, set-14, mre-11, nos-1, npp-15, icp-1, glh-3, puf-5, clk-2,
him-1, athp-2, inx-22, hcp-1, bath-30, deps-1, rnp-8, ima-2, set-5, dgtr-1, htp-3, hpo-40, C50E3.5, ints-7, mex-5, C08F8.3, msh-6, mut-7, K12D12.5, meg-4, oops-1, smc-4, klc-1, pash-1, ztf-8,
lex-1, wee-1.3, F23D12.2, ani-2, R119.1, T07C4.3, aap-1, memi-1, rtel-1, sun-1, W05F2.6, brf-1, F52B5.2, F45F2.10, cdc-25.1, citk-2, such-1, duo-1, cdt-2, puf-11, sep-1, rmh-1, ints-4, C17G10.1, usip-1,
syp-5, fbxa-206, T24D1.2, mip-1, smgl-2, set-24, F56C9.6, ctf-4, bath-2, hira-1, zim-3, rpap-2, isw-1, snpc-4, tdpt-1, czw-1, pold-1, C50B6.3, ntl-2.2, smc-5, ythc-2, tbc-2, spd-2, hcp-4, H31G24.3,
egc-2, R07B7.2, cep-1, glp-1, tim-1, rcor-1, sqv-5, mcm-10, R06C7.2, duo-3, scc-1, ari-1.4, mbtr-1, msh-2, ifet-1, C28A5.1, rsa-2, nfx-1, mig-5, wdr-5.3, lotr-1, F33G12.3, C16C8.12, W03C9.2, xpf-1
